attachment of spindle microtubules to kinetochore
Canis lupus familiaris, Gene Ontology annotations

The process in which spindle microtubules become physically associated with the proteins making up the kinetochore complex.

Identifier: GO:0008608
Synonyms: attachment of spindle microtubules to chromosome; kinetochore-microtubule attachment; microtubule anchoring at kinetochore; spindle chromosome attachment; spindle kinetochore attachment
Parent terms: is a cell cycle process; part of metaphase chromosome alignment
Child terms with annotated genes: sister chromatid biorientation (1); attachment of mitotic spindle microtubules to kinetochore (8); attachment of meiotic spindle microtubules to kinetochore (2)
Aspect: biological process
Evidence codes: IBA biological aspect of ancestor; IEA electronic annotation

Genes annotated directly (7):
- ABRAXAS1 (abraxas 1, BRCA1 A complex subunit): involved in, IBA; IEA
- ABRAXAS2 (abraxas 2, BRISC complex subunit): involved in, IBA; IEA
- CEP57 (centrosomal protein 57): involved in, IBA
- KNL1 (kinetochore scaffold 1): involved in, IEA; IBA
- LOC100684931: involved in, IEA; IBA
- LOC100687713 (BUB3-interacting and GLEBS motif-containing protein ZNF207): involved in, IBA; IEA
- TEX14 (testis expressed 14, intercellular bridge forming factor): involved in, IEA; IBA

Genes annotated directly: involved in, IEA (7):
SPC25 NDC80 ZNF207 EML4 SGO1 NUF2 RAB24

Further genes annotated to more specific terms (6):
- CENPC (centromere protein C)
- CENPE (centromere protein E)
- CHAMP1 (chromosome alignment maintaining phosphoprotein 1)
- KIF2C (kinesin family member 2C)
- MAD1L1 (mitotic arrest deficient 1 like 1)
- SKA3 (spindle and kinetochore associated complex subunit 3)
